microRNA set: helper T cell extravasation (GO:0035684)
Species: Mus musculus
Database: miEAA, GO Annotations indirect mature

microRNAs (2):
- mmu-miR-122-5p
- mmu-miR-33-5p
